Disease: neurilemmoma
Species: Homo sapiens
Database: Rat Genome Database disease ontology annotations
Description: A neuroma that is characterized as a benign nerve sheath tumor that is composed of Schwann cells.
Identifier: DOID:3192
Synonyms: benign neurilemmoma; MPNST; neurilemmomas; neurilemmosarcoma; neurilemoma; neurinoma
Parent terms: is a cell type benign neoplasm; is a neuroma
Child terms with annotated genes: acoustic neuroma (13); schwannomatosis (6); peripheral nerve schwannoma (7)
Evidence codes: EXP inferred from experiment; IAGP association of genotype and phenotype; IEP expression pattern; ISO sequence orthology

Genes annotated directly (15):
- KDR (kinase insert domain receptor): IEP PMID:17570036
- PECAM1 (platelet and endothelial cell adhesion molecule 1): severity, IEP PMID:22555941
- SNCA (synuclein alpha): ISO PMID:11810180
- SERPINE1 (serpin family E member 1): IEP PMID:14963743
- WT1 (WT1 transcription factor): EXP from CTD PMID:25474318
- CDKN2A (cyclin dependent kinase inhibitor 2A): IAGP PMID:10595918
- ATAD5 (ATPase family AAA domain containing 5): IEP PMID:20844836
- NF1 (neurofibromin 1): EXP from CTD PMID:25119042; IAGP from ClinVar PMID:21089070
- EED (embryonic ectoderm development): EXP from CTD PMID:25119042
- SIX1 (SIX homeobox 1): IEP PMID:19901965
- AXL (AXL receptor tyrosine kinase): EXP from CTD PMID:25551830
- SMARCB1 (SWI/SNF related BAF chromatin remodeling complex subunit B1): IAGP from ClinVar PMID:17576681; IAGP from ClinVar PMID:18072270
- LZTR1 (leucine zipper like post translational regulator 1): IAGP PMID:24362817; IAGP from ClinVar PMID:25741868
- NF2 (NF2, moesin-ezrin-radixin like (MERLIN) tumor suppressor): IAGP PMID:7669741
- SUZ12 (SUZ12 polycomb repressive complex 2 subunit): EXP from CTD PMID:25119042

Further genes annotated to more specific terms (18):
ARTN, BDNF, CAV1, CDKN1A, CTNNB1, CYP2E1, ERCC2, FGFR1, GDNF, IGF1, IGFBP3, KDM4B, LRSAM1, NRAS, POT1, SMARCE1, TP53, VEGFA
